microRNA set: Ncoa7
Species: Mus musculus
Database: miEAA, miRTarBase mature

microRNAs (9):
- mmu-miR-3077-3p
- mmu-miR-343
- mmu-miR-3470b
- mmu-miR-3473c
- mmu-miR-378a-3p
- mmu-miR-378b
- mmu-miR-490-3p
- mmu-miR-5101
- mmu-miR-669b-5p
